Organism: Sus scrofa
Source: Gene Ontology annotations
Aspect: molecular function
Evidence codes: IBA biological aspect of ancestor; IEA electronic annotation

Genes annotated directly (4):
- CPVL: enables, IEA; IBA
- CTSA (cathepsin A): enables, IEA; IBA
- PRCP (prolylcarboxypeptidase): enables, IEA
- SCPEP1: enables, IEA

GO term: serine-type carboxypeptidase activity
Catalysis of the hydrolysis of a single C-terminal amino acid residue from the C-terminus of a polypeptide chain by a catalytic mechanism that involves a catalytic triad consisting of a serine nucleophile that is activated by a proton relay involving an acidic residue (e.g. aspartate or glutamate) and a basic residue (usually histidine).
Identifier: GO:0004185
Synonyms: serine carboxypeptidase activity
Parent terms: is a carboxypeptidase activity; is a serine-type exopeptidase activity
